Compound: CHEMBL2031737
Species: Homo sapiens
Database: Probes & Drugs

Targets (11):
- CHRM1 (cholinergic receptor muscarinic 1): biochemical pActivity 6.03
- CHRM2 (cholinergic receptor muscarinic 2): biochemical pActivity 6.17
- CHRM3 (cholinergic receptor muscarinic 3): biochemical pActivity 6.29
- CHRM4 (cholinergic receptor muscarinic 4): biochemical pActivity 6.38
- CHRM5 (cholinergic receptor muscarinic 5): biochemical pActivity 6.47
- HRH1 (histamine receptor H1): biochemical pActivity 5.15
- HRH2 (histamine receptor H2): biochemical pActivity 6.04
- HRH3 (histamine receptor H3): cellular pActivity 9.4
- HTR1D (5-hydroxytryptamine receptor 1D): biochemical pActivity 5.28
- HTR2A (5-hydroxytryptamine receptor 2A): biochemical pActivity 5.87
- SLC6A3 (solute carrier family 6 member 3): biochemical pActivity 6.86
